epidermal lamellar body
Homo sapiens, Gene Ontology annotations

A specialized secretory organelle found in keratinocytes and involved in the formation of an impermeable, lipid-containing membrane that serves as a water barrier and is required for correct skin barrier function.

Identifier: GO:0097209
Parent terms: is a lamellar body
Child terms with annotated genes: epidermal lamellar body membrane (1)
Aspect: cellular component
Evidence codes: IDA direct assay

Genes annotated directly (4):
- KLK5 (kallikrein related peptidase 5): located in, IDA (part of keratinocyte) PMID:15675955
- KLK7 (kallikrein related peptidase 7): located in, IDA (part of keratinocyte) PMID:15675955
- SPINK5 (serine peptidase inhibitor Kazal type 5): located in, IDA (part of keratinocyte) PMID:15675955
- ABCA12 (ATP binding cassette subfamily A member 12): located in, IDA (part of keratinocyte; part of outer epithelium) PMID:16007253
